GO term: alpha9-beta1 integrin-ADAM8 complex
Species: Mus musculus
Database: Gene Ontology annotations
Description: A protein complex that consists of an alpha9-beta1 integrin complex bound to the transmembrane metallopeptidase ADAM8.
Identifier: GO:0071133
Parent terms: is a plasma membrane protein complex
Aspect: cellular component
Evidence codes: IDA direct assay

Genes annotated directly (2):
- Adam8 (a disintegrin and metallopeptidase domain 8): part of, IDA PMID:16995821
- Itgb1 (integrin beta 1 (fibronectin receptor beta)): part of, IDA PMID:16995821
